LY6G6C (Homo sapiens): relations recorded in curated interaction databases

LY6G6C interacts with C4orf3 (IntAct/BioGRID) [PMID 32296183]; CCDC82 (IntAct/BioGRID) [PMID 28514442]; CCR1 (BioGRID) [PMID 33961781]; SLC38A7 (IntAct/BioGRID) [PMID 32296183]; SLC39A2 (IntAct/BioGRID) [PMID 32296183]; SLC41A2 (IntAct/BioGRID) [PMID 32296183]; TMEM203 (IntAct/BioGRID) [PMID 32296183]; UBE2J1 (IntAct/BioGRID) [PMID 32296183]; YIPF6 (IntAct/BioGRID) [PMID 32296183]; ZC3HC1 (BioGRID) [PMID 33961781]; ZDHHC17 (IntAct/BioGRID) [PMID 24705354].